# usp10

Organism: Homo sapiens
Source: Harmonizome dataset GeneRIF Biological Term Annotations
Set type: biological term
Association: gene-biological term associations from literature-supported statements describing functions of genes
Measurement: association by literature curation

ubiquitin specific peptidase 10. Ubiquitin is a highly conserved protein that is covalently linked to other proteins to regulate their function and degradation. This gene encodes a member of the ubiquitin-specific protease family of cysteine proteases. The enzyme specifically cleaves ubiquitin from ubiquitin-conjugated protein substrates. The protein is found in the nucleus and cytoplasm. It functions as a co-factor of the DNA-bound androgen receptor complex, and is inhibited by a protein in the Ras-GTPase pathway. The human genome contains several pseudogenes similar to this gene. Several transcript variants, some protein-coding and others not protein-coding, have been found for this gene. [provided by RefSeq, Jan 2013] (NCBI Entrez Gene Database, 9100)

Genes (10):
- MIR191 (microRNA 191)
- CFTR (CF transmembrane conductance regulator)
- NFKB1 (nuclear factor kappa B subunit 1)
- USP10 (ubiquitin specific peptidase 10)
- USP13 (ubiquitin specific peptidase 13)
- TP53 (tumor protein p53)
- AR (androgen receptor)
- IKBKG (inhibitor of nuclear factor kappa B kinase regulatory subunit gamma)
- TBX21 (T-box transcription factor 21)
- ZC3H12A (zinc finger CCCH-type containing 12A)
